# Dehydroepiandrosterone

Organism: Homo sapiens
Source: Enrichr library PhenGenI Association 2021
Set type: genes mapped to variants associated with a trait
Resource: https://www.ncbi.nlm.nih.gov/gap/phegeni

Genes (95):
- ACTG1P13 (actin gamma 1 pseudogene 13)
- ACTN2 (actinin alpha 2)
- ADAM23 (ADAM metallopeptidase domain 23)
- ASCL4 (achaete-scute family bHLH transcription factor 4)
- ATP5MC2P2 (ATP5MC2 pseudogene 2)
- C10orf55 (chromosome 10 putative open reading frame 55)
- CD109 (CD109 molecule)
- CEP41 (centrosomal protein 41)
- CHCHD2P9 (coiled-coil-helix-coiled-coil-helix domain containing 2 pseudogene 9)
- CHMP1B2P (charged multivesicular body protein 1B2, pseudogene)
- CNTN4 (contactin 4)
- COL22A1 (collagen type XXII alpha 1 chain)
- COL8A1 (collagen type VIII alpha 1 chain)
- CPA1 (carboxypeptidase A1)
- CTNNA3 (catenin alpha 3)
- CYFIP2 (cytoplasmic FMR1 interacting protein 2)
- EIF4A1P7 (eukaryotic translation initiation factor 4A1 pseudogene 7)
- FAM110B (family with sequence similarity 110 member B)
- FAM32EP (family with sequence similarity 32 member E, pseudogene)
- FAT3 (FAT atypical cadherin 3)
- FGFR2 (fibroblast growth factor receptor 2)
- FHIT (fragile histidine triad diadenosine triphosphatase)
- FLT1 (fms related receptor tyrosine kinase 1)
- FNDC9 (fibronectin type III domain containing 9)
- GAPDHP68 (glyceraldehyde 3 phosphate dehydrogenase pseudogene 68)
- HNRNPA1P4 (heterogeneous nuclear ribonucleoprotein A1 pseudogene 4)
- HNRNPA1P70 (heterogeneous nuclear ribonucleoprotein A1 pseudogene 70)
- IL4I1 (interleukin 4 induced 1)
- ISCA1P6 (iron-sulfur cluster assembly 1 pseudogene 6)
- JPH1 (junctophilin 1)
- KCNK9 (potassium two pore domain channel subfamily K member 9)
- KIF11 (kinesin family member 11)
- KLF14 (KLF transcription factor 14)
- KRT18P24 (keratin 18 pseudogene 24)
- LINC00618 (long independently transcribed non-coding RNA 618)
- LINC00701 (long independently transcribed non-coding RNA 701)
- LINC00939 (long independently transcribed non-coding RNA 939)
- LINC01153 (long independently transcribed non-coding RNA 1153)
- LINC01550 (long independently transcribed non-coding RNA 1550)
- LINC02906 (long independently transcribed non-coding RNA 2906)
- LOC100507377
- LOC101927504
- LOC101927676
- LOC102724006
- LTV1P1 (LTV1 ribosome biogenesis factor pseudogene 1)
- LUZP2 (leucine zipper protein 2)
- MAGI2 (membrane associated guanylate kinase, WW and PDZ domain containing 2)
- MAP2K5 (mitogen-activated protein kinase kinase 5)
- MATN1 (matrilin 1)
- MEST (mesoderm specific transcript)
- MESTIT1 (MEST intronic transcript 1, antisense RNA)
- MIR3122 (microRNA 3122)
- MIR4470 (microRNA 4470)
- MIR8084 (microRNA 8084)
- MPDZ (multiple PDZ domain crumbs cell polarity complex component)
- NKAIN3 (sodium/potassium transporting ATPase interacting 3)
- NRG1 (neuregulin 1)
- NUP62 (nucleoporin 62)
- PCSK5 (proprotein convertase subtilisin/kexin type 5)
- PFKP (phosphofructokinase, platelet)
- PPP2R5A (protein phosphatase 2 regulatory subunit B'alpha)
- PRDX1P1 (peroxiredoxin 1 pseudogene 1)
- PRKAR1A (protein kinase cAMP-dependent type I regulatory subunit alpha)
- PRKG1 (protein kinase cGMP-dependent 1)
- PTPRU (protein tyrosine phosphatase receptor type U)
- RALYL (RALY RNA binding protein like)
- RBMX2P4 (RBMX2 pseudogene 4)
- RNA5SP32
- RPL12P5 (ribosomal protein L12 pseudogene 5)
- RPL18AP17 (ribosomal protein L18a pseudogene 17)
- RPL18P1 (ribosomal protein L18 pseudogene 1)
- RPL22P7 (ribosomal protein L22 pseudogene 7)
- RPL26P21 (ribosomal protein L26 pseudogene 21)
- RPL27P1 (ribosomal protein L27 pseudogene 1)
- RPL30P10 (ribosomal protein L30 pseudogene 10)
- RPL36AP40 (ribosomal protein L36a pseudogene 40)
- RPL39P28 (ribosomal protein L39 pseudogene 28)
- RPL9P19 (ribosomal protein L9 pseudogene 19)
- RPS20P32 (ribosomal protein S20 pseudogene 32)
- RPS27P15 (ribosomal protein S27 pseudogene 15)
- RUSC2 (RUN and SH3 domain containing 2)
- SAR1AP3 (secretion associated Ras related GTPase 1A pseudogene 3)
- SLC1A2 (solute carrier family 1 member 2)
- TBX22 (T-box transcription factor 22)
- THSD7A (thrombospondin type 1 domain containing 7A)
- TMEM196 (transmembrane protein 196)
- TRIM4 (tripartite motif containing 4)
- TSGA13 (testis specific 13)
- TSPAN18 (tetraspanin 18)
- TXNDC15 (thioredoxin domain containing 15)
- USP12 (ubiquitin specific peptidase 12)
- WSCD2 (WSC domain sialate O sulfotransferase 2)
- ZCCHC2 (zinc finger CCHC-type containing 2)
- ZNF655 (zinc finger protein 655)
- ZNF789 (zinc finger protein 789)
